Transcription factor: ARID5A (AT-rich interaction domain 5A)
Species: Homo sapiens
Database: ChEA3 tissue library, osteoblast
Content: genes co-expressed with the factor in samples of this tissue

Co-expressed genes (300):
PPP1R35, SNCG, SYNGR1, TRABD, AGPAT2, ETNK2, UQCRFS1P1, SYNGR2, PEX14, H1-10, CHCHD10, CTD-2576F9.1, CMPK2, ZNF414, ZDHHC12, UBE2J2, PPP2R3B, HMG20B, BORCS8-MEF2B, TOR4A, YDJC, CCDC85B, HHEX, CLMB, NFKBIE,
GPSM3, ETHE1, MAP3K11, RGS19, SIRPAP1, CITED4, RAD9A, PROB1, TXNRD2, TMEM205, TLE5, ZNF784, NAT14, FAM167A, ABT1, PHYHD1, TREX1, NECAB3, GNB1L, PIM3, IRF7, IL32, TRIM14, RABAC1, RRP7BP,
IFIT2, OGFR, ABHD17A, INO80E, SLX1B, NELFA, TFAP2A, RELB, SELENOM, TRAF2, RNF126, ARRDC1, BAX, SPSB3, ADCK5, ZNF536, NCBP2AS2, CARD19, UBALD1, CDC34, GNB5, CSF3, CLTB, SIPA1, RPS9,
HOXC12, SELENOO, SDR39U1, EIF4BP7, NECTIN2, ADAT3, PRPF31, ATP5F1D, UCKL1, HDAC1, ST3GAL4, NDUFS7, GSTP1, KIFC3, GYPC, HELZ2, PDLIM1, FBXL15, PPP4C, PIN1, PSME2P2, C1orf35, IL4I1, PARP12, SLC39A3,
DHPS, CIAO3, ARAP3, SLC2A4RG, PRKD2, IFIH1, SLC25A28, NHERF2, JOSD2, CHMP4C, TOR2A, MSMP, AUP1, EEF1A1P6, HES4, CYBA, PIGQ, PLSCR1, RPSAP53, IFITM1, GRB7, CLPP, DOHH, DUS1L, SLC2A8,
GALK1, GPN2, POLD4, WDR18, MRPS34, STXBP2, CPXM1, TSEN54, AL021546.6, C1orf159, LY6E, ABHD8, RBM42, MRGBP, MRPL41, SP110, MAP1LC3B2, MRPS26, DDA1, CBX8, NUDT16L1, ACADS, TMEM132A, E2F4, RPUSD1,
SHFL, GTPBP1, GNB2, GPR150, ZGPAT, TBCC, IRF3, RP11-114H7.1, SHARPIN, GPX1P1, AAMP, RP4-612B15.2, CTU1, GIPC1, ESS2, BLOC1S4, EBI3, TARBP2, RPS6KB2, TAP1, TMEM53, BCAT2, EIF3G, ORAI1, GTPBP3,
TCEA2, PEX16, MOB2, TIMM13, CCDC107, DENND2A, GPR4, XDH, MAP4K2, TAF6L, NIPAL4, RPL23AP97, OTUB1, WDR83, RTP4, TRIP10, CTA-351J1.1, PICK1, SLC35D2, PPP5C, EIF2B5, PTOV1, CCDC12, HOMER3, ZNF787,
KISS1, TRAPPC1, PYCARD, MACROD1, AC016739.2, SLC39A4, FCMR, TMEM216, H1-0, ISL1, DEF8, DNPEP, XAB2, MTLN, CTC-260F20.3, UROD, RASGRP2, SAMHD1, RPS15, CYP2S1, MED29, TRIR, DNM1, UBXN11, SSNA1,
FAHD2B, HSPB3, UBE2SP2, SPATC1L, GRK6, TIMM17B, NT5C, TOP3BP1, GFER, NUBP2, NSUN5, TNIP1, GSDMD, GPX1, LIPE, ZNF205, MPG, DCAF15, OXLD1, BCL2L12, KCNIP3, RPL13AP3, GTF2H4, ANTKMT, TLNRD1,
CTD-2410N18.5, RANBP3, CNNM1, LYPD3, FAAP20, ENDOG, H2AX, BRAT1, ZNF511, RAP1GAP2, SRSF9, ZFPM1, KIF17, IFIT3, SLC22A31, OXCT2, CAVIN3, TRMT2A, ANKRD33, RMND5B, RING1, DHX30, POLR2L, AKR1B1, WASHC1,
ASPSCR1, TMEM203, DOCK2, TERT, SDCBP2, TRIP6, STUB1, ALYREF, PHLDB3, TRAF7, RPIA, RPL18A, TMEM121, AGRN, CD82, RPL13, PRLR, RPS16, COMMD1, RNF114, MZT2B, MZT2A, MCAT, RNF166, SLC4A11
